Transcription factor: EMX1 (empty spiracles homeobox 1)
Species: Homo sapiens
Database: ChEA3 tissue library, endocrine glands
Content: genes co-expressed with the factor in samples of this tissue

Co-expressed genes (300):
PGM5P4, CASR, CRACD, CD109, PVALB, BSPRY, FAM107B, TINF2, GREM2, DCAF12L2, GATA3, TM4SF5, PPM1H, RAPGEF5, RNF217, SGK1, PCDHAC2, LRRC61, KIF13B, CXCL16, KL, EPB41L3, EPHA7, VMO1, OSGIN2,
TPSP2, TDRKH, PTN, NUCB2, ACSL3, SLC36A1, PAX1, MYO5A, TNFSF10, IPMK, MORN5, EPN3, LOC102723475, PCDHAC1, ANKRD34B, TNFRSF18, FOXL2, MSX2, INPP1, CISD1, PRLR, SIX1, ADAM23, PIK3C2G, CCDC86,
DNAH11, FBLN1, SLC17A5, FRMPD4, ZBED10P, GCM2, PLA2G4A, PTPN23, DMRT2, STK38L, EPOP, ATP6AP2, PLA1A, PLP1, ENPEP, ESRRG, SYCP2L, SMKR1, CLIC6, PLAT, RAB15, GCNT1, SPOCK3, KLF17P2, CGN,
LYNX1, DSC2, NLRP5, HMGXB3, MYO6, SPATA17, HCG4P3, RTN1, FGF19, FAM25C, ENTREP2, HCAR1, SEPTIN5, RAB11FIP5, GPR160, BX842568.1, DCTN1, SLC7A7, CD59, CADM4, LRP10, PGCKA1, RP11-407N17.3, ALDH3B2, ANXA7,
H1-0, KCNJ13, MGAT4A, ACVR1B, AC006994.3, GIGYF2, PLCL1, KIF5B, ESPN, OTUD1, KRTAP5-1, NCKIPSD, C10orf71, ABCG4, KCND2, CD4, CHRNA4, PACS1, ADGRG2, MAFB, DENND1C, ELOVL2, GLTPD2, ARHGAP44, SPTB,
GUCY1B1, SLC7A8, ATP7B, SLC4A2, FUCA2, RP1-128M12.3, B4GALNT4, ARF3, EZR, PLCB1, SOCS2, NDST2, CLTRN, RLN1, RCAN1, ZNF664, RP11-1223D19.5, PHC1P1, YPEL2, TMEM72, MT-ATP8, SLC9A2, FILIP1L, B4GALNT3, SYT12,
DHRS7, EIF2AK1, EFNB3, BX842568.2, RTKN, IL17RD, ACTN4, ATP5PBP5, DSG2, CFAP95, VDR, S100A11, SGPP2, STEAP3, SV2A, EEIG1, ARHGEF37, GPR162, TMEM61, HSPB8, AC004381.6, SYK, CTD-2547E10.3, SLC9D1, ID2,
DMRT3, MICOS10-NBL1, SCRN1, TBC1D1, MAP7, GPR32P1, AC013461.1, WWP1, COBL, KANSL1L, PRDM4, NPY4R2, POU2AF2, CHDH, ZMYND15, IRX3, TJP2, ZBTB45P2, GAD1, MCC, OSTF1, RNF180, PPY, CLEC2L, RALB,
KLHDC7B, AKR1C3, FMO5, MBP, RAB19, TC2N, KIAA1549L, TNFRSF21, STXBP5, NDRG1, STT3A, PLEKHF1, COL26A1, RAB6C, PIEZO1, PDE4A, MICALL1, GLS, MSS51, SREBF2, UPK3A, SCAMP5, UBE2CP2, SIX2, TMEM127,
TMED10P2, PRKCG, PRSS22, NUCB1, LRRFIP1, ROR1, DIRAS1, VN1R107P, DPY19L2P5, RP5-1187M17.10, DOP1B, PRR18, ABLIM3, NAA20, ANO6, FBP1, RAB17, FAM171A1, SELENOI, PTPRD, ROR2, RP11-459D22.1, GAREM2, N4BP3, SPMIP3,
DMTN, ALOX12B, XXBAC-BPG248L24.10, RIMS3, PDZD8, ITGAV, REXO2, CANT1, EI24, CLIP1, EHF, RHOV, PSG4, MCIDAS, LGI2, FMN2, MLLT6, PPP1R26, HMGA1P8, RAB6D, PLEKHB1, RP11-1134I14.4, GMIP, POU2F3, FAM110A,
PDGFB, ARL6, SEPTIN3, NXPE2, EFCAB14, PALM3, KCNK13, DENR, SELL, CA11, IGFL3, CNNM3, TAB3, RP11-40A7.2, PTH, OR56B4, MYO1D, TAPBP, MPP2, EPGN, TMEM221, CYB561, HCAR3, ERP29, HMCES
